Organism: Xenopus laevis
Source: Alliance of Genome Resources disease annotations
Evidence codes: IEA electronic annotation

Associated genes (2):
- yap1.S (Yes associated protein 1 S homeolog): implicated via orthology, IEA based on YAP1 (Hsa)
- yap1.L (Yes associated protein 1 L homeolog): implicated via orthology, IEA based on YAP1 (Hsa)

Disease: uveal coloboma-cleft lip and palate-intellectual disability
A syndrome characterized by uveal coloboma and variable degrees of orofacial clefting, intellectual disability, and hearing impairment that has material basis in heterozygous mutation in YAP1 on 11q22.1.
Identifier: DOID:0111249
Synonyms: COB1; coloboma, cleft lip/palate and mental retardation syndrome; coloboma-microphthalmos syndrome; coloboma-microphthalmos syndrome associated with sensorineural hearing loss, hematuria, and cleft lip/palate; ocular coloboma with or without hearing impairment, cleft lip/palate, and/or impaired intellectual development; ocular coloboma with or without hearing impairment, cleft lip/palate, and/or mental retardation
Parent terms: is a autosomal dominant disease; is a sensorineural hearing loss; is a intellectual disability; is a coloboma; is a syndrome; is a cleft palate; is a Hearing Loss; is a cleft lip
